combined oxidative phosphorylation deficiency 25
Rattus norvegicus, Rat Genome Database disease ontology annotations

A combined oxidative phosphorylation deficiency that has material basis in homozygous or compound heterozygous mutation in the MARS2 gene on chromosome 2q33.1.

Identifier: DOID:0111468
Synonyms: COMBINED OXIDATIVE PHOSPHORYLATION DEFECT TYPE 25; COXPD25
Parent terms: is a autosomal recessive disease; is a combined oxidative phosphorylation deficiency
Evidence codes: ISO sequence orthology

Genes annotated directly (1):
- Mars2 (methionyl-tRNA synthetase 2, mitochondrial): ISO from OMIM; ISO from ClinVar PMID:25741868
